RDH12-related dominant retinopathy
Homo sapiens, GenCC gene-disease validity submissions

Identifier: MONDO:0800100

Genes (1):
- RDH12 (retinol dehydrogenase 12): moderate (autosomal dominant, ClinGen) PMID:12226107 PMID:15865448; strong (autosomal dominant, PanelApp Australia) PMID:15258582 PMID:15322982
